Monkeypox virus bifunctional EEV membrane phosphoglycoprotein/associates with A36R
Homo sapiens, Enrichr library Virus-Host PPI P-HIPSTer 2020

Set type: human proteins that interact, or are predicted to interact, with a virus or viral protein
Resource: http://phipster.org/

Genes (44):
ATM, B2M, CCL13, CCL16, CCL17, CCL22, CCL3, CCL4, CCL4L1, CCL5, CCL8, CD8A, CLEC2B, CLEC4E, CTNNB1, CXCL3, CXCL5, ELAVL1, FN1, GRAPL, GRB2, KLRF1, LILRB2, LY75, MSN,
PSMD4, RAB5A, REG1B, REG3G, REG4, SFN, SH2D7, SHF, SRC, STAT1, STAT3, VCAN, XCL2, YWHAB, YWHAE, YWHAG, YWHAH, YWHAQ, YWHAZ
